Organism: Homo sapiens
Source: Enrichr library Rummagene transcription factors
Set type: gene sets mined from supplementary tables of open-access papers
Resource: https://rummagene.com/

Genes (21):
- BCL3 (BCL3 transcription coactivator)
- VEGFD (vascular endothelial growth factor D)
- TPM3 (tropomyosin 3)
- MMP3 (matrix metallopeptidase 3)
- CDKN1A (cyclin dependent kinase inhibitor 1A)
- FGF7 (fibroblast growth factor 7)
- PLAU (plasminogen activator, urokinase)
- FASLG (Fas ligand)
- DNMT1 (DNA methyltransferase 1)
- MMP1 (matrix metallopeptidase 1)
- CD44 (CD44 molecule (IN blood group))
- TP53 (tumor protein p53)
- CTSL (cathepsin L)
- CDKN2A (cyclin dependent kinase inhibitor 2A)
- BCL2L11 (BCL2 like 11)
- EZR (ezrin)
- EGFR (epidermal growth factor receptor)
- CCND1 (cyclin D1)
- CTSV (cathepsin V)
- BCL2 (BCL2 apoptosis regulator)
- PLAUR (plasminogen activator, urokinase receptor)

Gene list: PMC4882864-40478 2016 323 MOESM16 ESM.xlsx-1 List Of AP1 targets-Supplementary Table 15 JUN
Study: PMC4882864
